termination of RNA polymerase I transcription (GO:0006363)
Mus musculus, miEAA, GO Annotations indirect mature

microRNAs (5):
- mmu-miR-717
- mmu-miR-544-5p
- mmu-miR-3097-3p
- mmu-miR-362-5p
- mmu-miR-509-5p
